Organism: Homo sapiens
Source: Enrichr library Rummagene signatures
Set type: gene sets mined from supplementary tables of open-access papers
Resource: https://rummagene.com/

Labelled down (1536):
CEP55 MFSD1 NDC80 NT5M BBIP1 MELTF SLC29A1 FECH SHTN1 PPP1R3D ABITRAM TOMM70 DNAJC1 LRRC49 ZNF582 NUDT21 TTC5 MKI67 WDSUB1 SMIM10L2B EFHC1 ERLEC1 GPNMB TOP2A ADM2
CNPPD1 MIS18BP1 ABRACL KCNH2 NCDN MSRB3 COX5B SLC45A3 HSPA13 PRNP HDHD2 USP38 ARFGEF3 HAUS1 CWC27 ATXN1 PSAT1 AP3S1 MTX3 DIAPH3 ING2 RAB27A NCAPH MOSMO TMEM268
RBM18 UBA5 SIKE1 UBE2E2 ALG14 CEP19 CHM HASPIN KIF20B ARL6IP1 CDCA2 PSD3 CKS1B DGAT1 RIMS4 BMAL2 APBB2 PLA2G12A SHCBP1 PLA1A FSIP1 PRKACB HAUS4 IKBIP PTPN13
EPDR1 KIF2C PTER ODF2L PIERCE1 EEIG2 ING3 SHPRH MOK SPATA20 SLC3A2 ZNF117 MDK REEP1 DNMBP RNF103-CHMP3 TNFAIP8 RTN4R MGAT2 LONRF1 UBE2W PDE6D ACTR10 HPGD DDHD2
TRAF5 GOLPH3 TCTN3 TMEM44 CWF19L2 LRRK1 MR1 OIP5 TMEM232 SGMS1 ATF3 AP3M2 MZT2B RAP1B SLC22A9 MYO5B ATF1 KCTD9 CDC25C FAR1 FAM8A1 EFCC1 CFAP184 APOBEC3G FKBP10
FNDC3B CCDC121 PKD2 SH3PXD2A CC2D2A CEP152 OXCT1 MINDY3 RPS6KA2 HACE1 EXOC4 TMEM25 SSR2 SPC24 RIMKLB SGO2 MAPK8 SMIM10L2A PTPN3 CACNA1D ZNF728 FBXL16 PLXDC2 CTSD SIRT1
HEG1 KIF5C EFCAB6 TMEM254 CCDC112 NIPAL2 ZC2HC1A RDH12 ABHD2 IFI35 TICRR OSTC CFAP61 ABRAXAS1 MND1 LMO4 RNF187 CYP39A1 RHBDD3 SPEF2 MDH1B ZG16B IGSF3 WASL LOX
FAM117A ADPRHL1 PLCD1 CLIC4 IFT80 LARP6 KATNAL1 ACP2 OR2B6 TTI1 VLDLR LTBP2 MYBPC1 CDC20 PHF2 PCBD1 RECQL GNG12 SMC4 PARP6 RLN2 KIF24 FAM114A2 MGST1 NOD1
LGALSL ESPL1 PAWR RAVER2 OXR1 SMURF2 MAD2L1 STX7 TMX4 ANLN PTTG3P STAMBPL1 EIF3M APPBP2 RRAGD ALPK1 HELLS UPP1 PANX2 CIP2A CDKN2A TRANK1 SLC29A2 EME1 GPRC5B
TUBA1A TMEM260 MXD3 SELL SNTA1 EPHA3 TFAP2C BCL2 NARS1 KIF14 CDC6 H2AC8 OLFM2 RNF19A PRKAR1A MOB4 MOCOS SLC19A2 ZNF605 EPB41L4B OSBPL8 TXNDC15 EPRS1 PABPC1L ACSL4
CCNB2 ABHD3 APOBEC3D JAZF1 CD274 MMUT CKAP2L SLC22A10 CD2AP PRDM4 ZNF419 PTPRB TMEM170A JAK2 PCDH1 KPNA3 PLAAT3 CAPN5 PEX10 CIT TMED10 SGO1 FANCG FRMD4B STEAP2
NAA50 CENPL C1QTNF6 CDCA3 MIGA1 CMKLR2 MLXIPL NME5 TAP2 GGTLC3 HNRNPH3 MORN3 POLE3 SPTLC2 MYRF SCRN3 RAD51 CACNA1H FKBP14 FAM110B KIF15 ASIC1 GPC3 FLRT1 MELK
WSB2 CBX7 ARL2BP KBTBD11 MBOAT2 RPS6KA3 MSI1 ZBTB41 ZNF449 TRIM36 COG6 PTPN14 SGPP1 CDCA7 HMGB2 HS2ST1 PARP4 SLC44A3 PKIB SGCB BEND7 HNRNPLL ALG9 ECT2 KBTBD4
TUSC3 WFS1 WDR77 ROBO3 DRC8 PITPNC1 RDH11 OBSCN LRRCC1 XRRA1 BLTP3B TMEM167B PEA15 PDZD4 ZSCAN30 ERO1A BBS4 LRRC59 SMIM10L1 TLCD3A WSB1 TUBA1B EFCAB7 LRRC23 DNAJB9
SEC63 NQO2 ERP44 SORT1 GATA6 PRKG2 FAXDC2 MAPK8IP2 NFATC1 CDKN2C CEP128 ACP3 TNFSF4 NBDY MAP9 B4GALNT1 RABAC1 AP4E1 RUMY2 ZNF629 ZSCAN18 KATNAL2 CASK BEND4 NUP58
SOBP KLHDC10 APOBEC3B CNGB3 CARHSP1 PPP1R18 HFM1 COX20 RCBTB1 PBX1 GOLIM4 ULBP1 SYTL5 TTC33 RAB8B DNAI7 TMEM198 TLE1 BORCS7 MAST4 GNAQ PRIM1 KIFBP CXCL12 THRB
TMPO DOK1 ADH1A BEX2 PDIA2 CFAP263 NEK4 MAP4 ARRDC4 TCP11L2 COPB1 CCDC18 USO1 ACVR1 ARCN1 GPR27 ANKEF1 GNB4 LAMA3 ALOXE3 SERPINB6 NIPSNAP3B FGD4 LRRC37A2 RAB3IP
POLK MBP BLVRB SHOC2 TOX3 ZCWPW1 CCNH ZNF716 FAHD2A ATAD2 TMEM267 MYBL2 GAB4 RAB32 CREBL2 SWT1 PLA2G6 PRSS16 MAOA SEC24C PPM1M TNFAIP1 ZNF24 CISD2 SPRED1
ZWINT BCAP29 SLC18B1 HERPUD1 DUSP12 CREB3L4 GGTLC1 TLCD4 MAN1A1 PTRHD1 ZNF365 AKAP6 EPHA6 UBR7 TTC9 CTSF AZI2 EXO1 TRIM69 ERMAP FAM168A UST HTRA1 BUB1 NAP1L3
DONSON TMCC2 LAT2 TTK PRC1 STK17B GRN TMEFF2 BTNL9 SERP1 THNSL1 ZNF718 VWF HRK VPS35 FSCN2 E2F5 RRM2 DNAL1 KIF18B NDFIP1 AP2B1 NCAPG HMGCS2 AGTPBP1
RNASEH2B YIPF4 SLC9D1 IFIT2 ERO1B DSCC1 LONRF2 NAB1 ZSCAN12 ZBBX H2AC4 IFT46 PADI2 H2BC5 TMEM250 SCPEP1 UBAP1 FRK GNAZ ARHGEF18 LHPP STRN STC2 ATPAF1 NMNAT2
NEFL LCA5 FYCO1 ZNF493 GSTA2 SLC22A15 CCDC169-SOHLH2 BLMH GGT2P SKA1 INTS7 INPP4B CEBPZOS AHR SH3BGRL2 NRG4 HOXB9 KICS2 GTPBP2 FUOM IGIP SYTL1 IQUB LRRC75B ARL14EP
SEL1L3 LY6E MATCAP2 DDC GINS3 HES6 CDC42EP3 ETHE1 GPR161 IARS1 CPNE3 RPS15 GLB1L SNX24 TRIQK ZNF595 AHI1 PDE4DIP KLHL3 GOT1 ZFP37 RACGAP1 ZFP90 PTPN21 ARRDC2
GUCY1A1 PLK1 SLC7A11 ACADS NIT2 INTU GPSM2 PAG1 RCOR3 XBP1 TMSB10 RBL1 COL6A2 PCGF5 GPX8 SURF4 INHBB KRCC1 EIF4EBP3 UQCRFS1P1 RMDN1 GAB2 SLC29A4 EIF4E3 ADAMTSL4
BBS9 B3GLCT IL1RAP ASF1B SLC41A2 PCDHGB2 RBFOX2 MED8 POC1A CCNDBP1 PIGH TMEM106B RPP40 GLB1L2 PAK1 DEPDC1B QSER1 RPGRIP1L PERP RETREG1 LRRC31 ATP13A3 CLCN3 SCAMP1 TRAM1L1
PLCB1 MGLL TMPRSS11E RAD51D BACE1 PRR11 APCDD1 EPS8 MAP2K6 ITGB5 TYW3 CDK1 ZNF711 CENPW RASAL2 TLCD2 STUM LRRIQ1 ARSK MAST1 NIBAN1 INCENP FBXL4 ZNF732 RPL10L
CUL1 SLC25A17 TFAP2A TMEM263 BOLA3 CCDC28A IDE OSMR MID1IP1 AK9 GDPD5 NUDT8 ITGA3 BRIP1 PRXL2C SLC35D2 RDX CEP126 APOBEC3F FKBP11 PEG3 CBLB RPA3 LAMC1 YME1L1
SSBP2 JUND CNTNAP2 GGT3P H2BC11 CCSAP DCAF17 PBLD ABCA1 IFT52 PRXL2A SKAP2 POF1B CCDC80 TEX9 SSR1 TRAM1 PRKAR2B SNRNP25 TSPAN13 MNS1 PARP8 RUSC2 MAPK8IP1 AGA
CAST SMC2 MAP2 TTLL7 ZNF880 NEU4 RPS6KA6 YJEFN3 TNIK SF3A3 DSN1 ATL3 CPE TCF19 TMEM167A LRRC37B HEBP1 KIFC1 MYBL1 RAB2B AFTPH MFAP3L GNPDA2 TTLL1 PIGZ
RALA ATP8A1 LIN9 PYGL GPR176 PTP4A3 MAP1LC3B EZH2 SIMC1 BIRC5 LTF FANCI LRRC3 BEX1 PAM WDR76 ZNF490 ERN1 CEP290 MYO1B BMP6 F8 ABCC8 GMNN LRRC37A
PBRM1 OPRK1 POLD3 PRDX4 BEST1 RGS11 GSTO2 SEMA3B TDRD7 RNASEH2A FAM3C KIF4A TBK1 HAX1 RABGAP1L BBX MIPOL1 SMIM10 GSTA1 APOLD1 PIMREG NDRG2 MARK1 MTUS1 ARMCX3
SGTB LRRC46 POLQ MRPL1 CENPO NECAP1 N4BP2L1 TACC3 ORC6 DPYSL2 DNAAF11 STT3B GTSE1 NOP53 PLP2 STAU2 MCFD2 ELF4 SPCS2 KCNQ1 DNAAF1 CEMIP MLLT3 CGGBP1 TCTN1
RNF141 PNMA3 UQCRFS1 LYRM9 PIR PGM3 RUMY1 KIFAP3 EFNB3 SGSM1 TMEM17 DZIP3 YARS1 MICU3 TBC1D4 SEL1L AZIN1 TXNIP EFR3A GALNT14 SPATS2L CHMP3 AJUBA EEF1A2 APOBEC3H
NXPH4 SSR3 ANKRD12 ADH1B RDH10 SKA2 DOCK5 CENPU PTAR1 SOHLH2 SNX10 CHMP1B PPIF APOD TIMCC ROCK2 RNF41 CENPE HYCC1 ALKBH8 PLK4 ADSS1 PLPP6 CTSO MACROD1
EIF4EBP1 PDGFRL EFS CENPK OAS3 NR2C2AP CALCOCO1 FANCA COLGALT2 ABLIM1 NBN ABCA5 CAPZA2 NUF2 NEURL1B TMSB15A FXYD3 ALDH5A1 NOL7 LYNX1 BHLHA15 UGT8 HTR2C GPN1 TRMT13
LRRC37A3 FAM174A SCAPER ABCE1 SLC25A23 AURKA HMMR LRP12 PTP4A2 ZNF185 PTTG2 PDLIM1 NALF2 CCDC163 DENND4C SFMBT2 PRR16 HSPA12A MMS22L PFKP COMMD3-BMI1 SRPRB SLC66A3 CDT1 LMBRD2
TMEM258 SMAD9 GSTZ1 ZNF420 PJVK GCNT1 CCPG1 TUBE1 TAX1BP1 TSEN15 CGNL1 KBTBD7 SCFD1 CREB3L2 ENKD1 PCK2 ARHGEF39 DPH2 TANK TP53I11 MRPS14 GGTLC2 METTL4 CCDC91 RAD1
ANGPT2 EIF1 COPG1 WDR62 SCCPDH SH3KBP1 WDTC1 RAP1BL SPART GSTA3 TMEM231 APLP1 TCTN2 TRAIP SLC6A9 ZBTB10 PPIL6 ADO WNT3 LZTFL1 SPC25 PKNOX2 PSMD14 TUB SLC33A1
EXOSC8 NUCKS1 MTMR6 CEBPB EDA IQGAP1 SLC17A5 NOS3 FANCE KIF20A YIPF3 TOMT CDC25B NUDT12 TBL1X ITGAV MTFR2 ZBTB38 EEF1A1 RALGPS2 EXOC6 NAPEPLD PLXNA2 PDXDC1 UBL7
NEK2 RSL24D1 RORA FOXM1 SLC38A2 TROAP ULBP3 CCDC167 ZNF689 KIAA0825 DERA IFTAP CLTRN FSD1L PFN2 DYNC1LI1 NEK11 LHFPL2 DTWD2 ELAPOR2 ARHGEF6 WEE1 NATD1 SMARCD3 MRAS
MTHFD2 SH3GLB1 LEF1 RUMY4 ZNF600 TONSL SEC24D SMAD1 LTBP1 SORBS3 DUT CCDC90B ADRA2A ADGRD1 GSDMD RNF145 HDDC2 SMIM14 ASAH1 UFC1 WBP2 CD82 CCNB1 COMMD4 PTPRE
CTSL TRPC1 ZSWIM5 CCNA2 ABCB10 AKAP5 NEBL CDC7 CENPA SAXO2 FYRD1 COQ10A NIPA2 SLITRK5 GNA13 CDKN3 IFT74 RANBP3L ASRGL1 HSPA9 PIK3CB FBXO6 KHDRBS3 ALDH2 VAMP3
AURKB RICTOR MYO5A UMAD1 SLC6A11 DPYSL4 ZNF708 TMED5 PBK STIL BAG2 ARG2 SLC35A5 DST DTX4 KIF3A H2BC26 AP3B1 PURA ADH1C VPS4B MCM6 CUX1 KIF21A RPL21
CCNB1IP1 ARHGEF40 PRMT3 LRRC58 RCN1 MYDGF ZNF90 ZC3H12C ISCA1 INPP5K COPE GCLM FBXL3 ARHGAP11A SOS1 GAL NIPAL3 ALCAM CFAP43 ADPRM CIDEB CNKSR3 RIMS1 ELOVL7 RBM38
TRIM62 NCEH1 IFT57 CDKN2B LRRC8B CSNK2A2 SLC38A1 SIAH1 GPR143 COG1 DENND6B SEMA6A ICA1L RPL22L1 MDC1 CENPF NEU3 KIF11 JADE1 GOLM1 EDEM3 MEA1 GGPS1 ARHGAP29 COLEC12
SPDL1 DNAJC3 BCL11B AUH CTBS PBX3 ANKH SH3BP5 TPX2 IGF2BP3 PCCA PIF1 WWOX GNL3 FRMPD3 BUB1B RIMS3 TMED7-TICAM2 UBL3 TBL1Y SYPL1 BRCA1 SPRED3 EIF2AK3 LGI2
ERCC6L GBA1 FAXC KIF22 PROS1 ZDHHC21 RAB23 RAD51AP1 MXRA7 GGH FEN1 AGPAT2 SAP30L ARL4A PPP1R11 SEMA4A KIAA1191 GAS2L3 ACOT13 PLS1 LPAR2 GMPPA MYNN CRIM1 STK26
CDCA5 MFSD6 FBXO32 NGLY1 PPP2CA REEP5 TRIB3 ASPM LYNX1-SLURP2 SLC10A7 KLHDC9 APPL1 ODAD4 BMI1 AIFM2 NCAPG2 IFNAR1 UACA B3GNT9 GALNT7 EPM2A DNAH5 ENTPD7 PTPDC1 FAM234B
NUSAP1 URB2 RTN1 PRIM2 CSPG5 VKORC1L1 GPM6B DYNC2I2 RNF144B ARHGAP9 PAIP1 IFT81 PLGRKT DLGAP5 PTPRR SIAH2 SDSL FBXO42 CMBL KIF18A EPHA7 ZDHHC2 TMEM106C SLC1A4 PIERCE2
WDR72 ATF6 AIP GSTA5 RAB39B DNASE2B CILK1 PABIR2 GFPT1 GLYCTK MMAB NEMP2 SMOC2 MAJIN PHLPP1 PRKAA2 LYPLAL1 VEZT CFAP20DC USP14 ENTREP2 CHPT1 XKR9 TTC39A ATG3
COPRS HYOU1 ZNF512 ADAMTS15 ATG5 GDPD1 PHGDH ITM2C DNAJB4 MORN4 CDK2AP2 SNAPC3 HSD3B7 AFF3 VSTM2L CHAF1B SLC25A46 KIAA0040 MCTP2 SPAG5 SYNGR1 LRTOMT OSBPL9 GPR37 SEC22B
VEGFB PRMT5 PKMYT1 TTC7A PYROXD1 WDHD1 HIVEP1 HERC3 HECTD2 TPM2 CES3 CADPS2 PDXDC2P CENPN PSRC1 NMU DNAJC6 TIPRL RPL13 RTKN2 ARSG SEC11C APBA1 CELSR1 ADD3
PPM1E KAT2B OSTM1 MMADHC AMIGO1 SESN2 PELO UFM1 LDAH SCAMP5 TMOD1 RUFY2 TOR1AIP1 RNF2 CFAP70 ZNF773 AZGP1 CENPI CDCA8 CEP57L1 MINK1 KCND3 UBQLN2 RCAN2 PCBP4
SKA3 DEPDC1 CHST14 COL16A1 ADAM9 UHMK1 DUSP9 CDC50A CTSV HIRIP3 GOLPH3L SLC4A3 FLVCR2 RASSF8 TRNT1 ERCC4 FBXO16 TMOD2 PUDP MYCBP ANXA5 PCYT1A KCNG3 SH3BGR VMA21
PPFIA2 DDIT3 ARHGAP5 SMAP1 RAB10 SDCBP EGF HEBP2 TMEM65 THAP12 GPALPP1 NIPSNAP3A CCDC110 SCAMP3 DNAJC10 CPEB4 NAP1L2 FAM241A TWIST1 ESCO2 SERPINB8 MTHFD1L EMP2 RNF14 GOPC
MC1R SGMS2 TRAPPC6B KIF23 MSRA ATP11A KNL1 EAF1 ULBP2 AASS CFAP91 COBLL1 LPAR3 APBB1 USP51 CPNE2 MBLAC2 ANKS6 ARHGEF38 MAL2 CLCN4 BNIP3L GADD45A SFT2D3 DCUN1D4
WWTR1 CARD10 TMEM154 MAP3K5 LAPTM4B CENPQ NEDD4 NDUFA5 HJURP ATG4C HMGN5 PRSS23 TPD52L1 BRCA2 PDZD11 LCA5L GGT1 POLE2 DHCR24 RUMY3 TMEM140 CCDC171 FICD VAMP4 TMED7
FAM229B SC5D NUP62CL STMN1 ST6GALNAC1 N4BP2 FOXN4 LARP1B ZNF622 ENOX1 PPT1 FBXO5 RAB9B ASNS SAV1 STXBP6 PSMB4 EEF1A1P5 ATP5IF1 ZHX2 SMARCA2 TESC ENPP1 KLHL5 UAP1L1
PELI2 FAM241B SCD CYP2R1 SACK1D CEBPG ZNF618 ZNF726 BUB3 SNX7 ANKRD31 BRK1 MIA3 OSBPL6 FBXO7 RLN1 KIF4B CETN2 CWC22 FAHD2B ARL13B ZPLD1 TMEM38B PTTG1 PSMB5
CLMN DDI2 ESRP1 MZT2A FERMT2 BLZF1 HID1 FAABTP SLC25A27 ME1 PAQR4 NEXMIF NTNG1 STX19 SLC22A25 PPP1R3F ZFP28 TMEM192 IQGAP3 DYNC2LI1 LMAN1 MANEAL TNFRSF11A CERK YKT6
SDC1 MMGT1 RCN3 MBNL3 AADAT UTRN BBOF1 GUF1 CHRM3 SPA17 FAM149A RIMKLA DNAJC4 ME2 MAP1LC3B2 UBE2C TRMT10A KLHL13 ZMAT1 DMGDH CDK17 UNKL DARS1 CLIP4 SLITRK6
REEP4 ALX4 SENP7 MCCC2 WDPCP SMYD2 WDR83OS PLK2 THSD4 NEIL3 SLC1A1

Gene list: PMC6941881-mmc5.xlsx-down DEGs-ABCD1
Study: PMC6941881
